microRNA set: ASAP complex (GO:0061574)
Species: Mus musculus
Database: miEAA, GO Annotations indirect mature

microRNAs (17):
- mmu-miR-129-1-3p
- mmu-miR-129-2-3p
- mmu-miR-1927
- mmu-miR-3097-3p
- mmu-miR-3098-3p
- mmu-miR-3103-3p
- mmu-miR-3470b
- mmu-miR-3473c
- mmu-miR-3473d
- mmu-miR-509-5p
- mmu-miR-544-5p
- mmu-miR-665-3p
- mmu-miR-674-5p
- mmu-miR-683
- mmu-miR-706
- mmu-miR-717
- mmu-miR-804
